# homeostatic process

Organism: Rattus norvegicus
Source: Gene Ontology annotations
Aspect: biological process
Further genes annotated only to more specific terms: 1748
Evidence codes: IEA electronic annotation; ISO sequence orthology

Any biological process involved in the maintenance of an internal steady state. Homeostasis allows cells and organisms to maintain stable internal conditions despite varying external conditions.

Genes annotated directly (3):
- Appl2 (adaptor protein, phosphotyrosine interacting with PH domain and leucine zipper 2): involved in, IEA
- Atp6v1a (ATPase H+ transporting V1 subunit A): involved in, IEA
- Drd2 (dopamine receptor D2): involved in, IEA

Genes annotated directly: acts upstream of or within, ISO (5):
- Arid2 (AT-rich interaction domain 2)
- Rpl13a (ribosomal protein L13A)
- Slitrk1 (SLIT and NTRK-like family, member 1)
- Smad1 (SMAD family member 1)
- Wnt7b (Wnt family member 7B)

Identifier: GO:0042592
Synonyms: homeostasis
Parent terms: is a biological_process
Child terms with annotated genes: B cell homeostatic proliferation (2); cellular homeostasis (809); multicellular organismal-level homeostasis (786); chemical homeostasis (1084)
